GO term: cytoplasmic microtubule bundle
Species: Gallus gallus
Database: Gene Ontology annotations
Description: Any microtubule bundle that is part of a cytoplasm.
Identifier: GO:1905720
Synonyms: microtubule bundle of cytoplasm; microtubule fascicle of cytoplasm
Parent terms: is a microtubule bundle; part of cytoplasm
Aspect: cellular component
Evidence codes: IEA electronic annotation

Genes annotated directly (1):
- NUMA1 (nuclear mitotic apparatus protein 1): located in, IEA
